# FOXP1 (forkhead box P1)

Organism: Homo sapiens
Source: ChEA3 tissue library, liver
Content: genes co-expressed with the factor in samples of this tissue

Co-expressed genes (300):
RPSAP48, MCTP1, RNF168, MARCKSL1P2, LMOD3, FYB1, TLK1, AC006509.7, GGTA1P, RAP2B, KLHL6, C12orf76, RAB12, MEIS1, MTRNR2L5, MED12L, TRIM13, GMFG, KCNJ2, TRAPPC2, HTN3, GNG11, ME2, RP11-628J14.1, SRSF6,
MLH3, SH3BGRL, SCLT1, TRAPPC3L, CRBN, BANK1, SLA2, OST4, ARHGEF9, MAML3, RP11-44F14.1, PIP4K2A, CD226, CFAP161, WHAMMP2, KIF2A, STAU2, AGBL5, SLC6A4, SLC8A3, ANKDD1B, PCDHGA10, RGS18, P2RY12, CCL5,
PVALB, TMEM40, CNNM2, CAVIN2, MTRNR2L1, RGS10, SVIP, ZNF438, ZNF121, ENKUR, RD3L, NT5C3A, TET2, CMTM2, MTRNR2L11, CARD16, AP1S2, GUCY1B1, STMP1, IRAG2, MBD5, PF4, PHACTR1, KCNMB1, GRM6,
EVI2A, NAT8B, MAP3K7CL, PTGES3L, YPEL5, P2RX1, ACRBP, SKAP2, MBNL1, PIP4P2, PXT1, PPBPP2, MAX, BEND2, TLR5, GP9, DNM3, TMSB15A, RP11-484L7.1, FAM81B, SIX3, AC011380.8, MMD, CCDC175, FAM30C,
MPIG6B, HACD4, CCT6A3P, TEX9, STX7, FRMD3, LIMS1, PTCRA, WHAMMP3, PDE6H, DAPP1, TMEM91, RSU1, PCNP, CMTM1, LGALS12, RP11-1180F24.1, RP13-93L13.2, TRBV7-5, KCNRG, ARHGDIB, AKAP19, AC000367.1, PRR29, PCMTD1,
PELI2, RPS6KA6, DYTN, PRUNE1, FLI1, TDRD12, GP6, MPL, RABGAP1L, CA13, CXCR2P1, GP1BA, H2AC6, F13A1, TRBV7-4, TRBV7-2, SECISBP2, PDCD10, RBX1, NT5C3AP1, ACCSL, E2F6P4, CPNE5, GRAP2, DDX11L16,
TPT1P4, RAB37, KIF28P, CDC42SE2, CMTM5, AL356053.1, TNIP3, OVOS2P, PLEKHA8P1, TNNC2, TREML1, STON2, ELOVL7, AC007906.1, ATL1, EFHC2, ZNF271P, TM6SF1, LY6G5C, LST1, TUBB1, GLYATL1P1, TRPC2, NEGR1, SPX,
GLYATL2, GNG8, PLCH1, NRGN, HNRNPA1P40, ARHGAP18, GP1BB, DDX11L1, METTL21EP, LY6G6F, SCFD2, AIF1, ASS1P1, MAPRE2, AP000705.8, SELP, RP11-179A10.2, NEUROD1, MORC1, SH3BGRL2, CCT6A2P, NPFFR1, BEX3, ACSBG1, C2orf68,
MEF2C, ZNF185, SBSPON, NEXN, CATSPER1, PTPN18, SMIM5, CNST, BPIFB3, TMC1, RP11-142C4.4, FLJ42102, TUBA8, PTP4A2P2, PIK3CG, NIFKP3, SLITRK2, INKA1, RARRES2P4, PINLYP, VN1R110P, EAF2, SCGB1C2, ELF1, TMEM50A,
CLK3P2, SLC18A2, SSBP2, QTMAN, ARMC3, RPL23AP37, PSTPIP2, GPR55, SV2C, CD28, KCNA3, POC1B, GUCY1A1, ALOX12, OR2L13, HEATR9, CTD-2370N5.3, H3-3A, H3C10, CYP2F2P, RP11-142C4.5, GP5, HMGB1P8, RRM2P3, ESAM,
ANKRD55, CCDC18, OR2B2, PPBP, GPSM3, RP3-370M22.8, WIPF1, CNTD1, DNAH12, PAN3, ZNF365, IL25, RP11-578F21.9, S100Z, ITM2A, LSMEM1, CLEC12A, CKLF-CMTM1, GLA, RGS6, TTC33, ARL6IP5, OR2B6, ITGA2B, GAPT,
CAMTA1, LGALSL, ZFAND1, CMAHP, UBE2W, TRBV28, PRKAR2B, MARCHF2, LOC100421166, RNF212B, MTRNR2L7, LRRC69, PCP2, MOB1A, DGKG, MNDA, TASL, LAT, SELL, EIF4E, INKA2, M1AP, CCDC7, NEUROD2, WIPF2
